Organism: Danio rerio
Source: Alliance of Genome Resources disease annotations
Evidence codes: IEA electronic annotation

Associated genes (1):
- kras (KRas proto-oncogene, GTPase): implicated via orthology, IEA based on KRAS (Hsa)

Disease: cardiofaciocutaneous syndrome 2
A cardiofaciocutaneous syndrome that has material basis in heterozygous mutation in the KRAS gene on chromosome 12p12.1.
Identifier: DOID:0111461
Synonyms: CFC2
Parent terms: is a autosomal dominant disease; is a cardiofaciocutaneous syndrome
